Organism: Homo sapiens
Source: Enrichr library PFOCR Pathways 2023
Set type: genes read from a pathway figure of a published paper
Resource: https://pfocr.wikipathways.org/

Genes (9):
- IRAK1 (interleukin 1 receptor associated kinase 1)
- TRAF6 (TNF receptor associated factor 6)
- MYD88 (MYD88 innate immune signal transduction adaptor)
- IRAK4 (interleukin 1 receptor associated kinase 4)
- CD14 (CD14 molecule)
- IRF3 (interferon regulatory factor 3)
- TBK1 (TANK binding kinase 1)
- TIRAP (TIR domain containing adaptor protein)
- TANK (TRAF family member associated NFKB activator)

Set: PMC5925582 F7
Study: PMC5925582
